Set: MP_PULMONARY_VALVE_ATRESIA
Species: Mus musculus
Database: MSigDB 2026.2.Mm, Mammalian Phenotype Ontology
Description: congenital closure of the pulmonary valve
Exact source: MP:0006130

Members (6):
Cc2d2a, Cplane1, Dock1, Fuz, Tfap2a, Wdpcp
